Organism: Saccharomyces cerevisiae S288C
Source: Saccharomyces Genome Database phenotype annotations

Genes whose perturbation gives this phenotype (203):
- ADD37: null, systematic mutation set, increased sensitivity to the lowest observed adverse effect level (LOAEL) concentration of FCCP rela PMID:32670247
- AFG3: null, systematic mutation set, increased sensitivity to the lowest observed adverse effect level (LOAEL) concentration of FCCP rela PMID:32670247
- AGP2: null, systematic mutation set, increased sensitivity to the lowest observed adverse effect level (LOAEL) concentration of FCCP rela PMID:32670247
- AIM10: null, systematic mutation set, increased sensitivity to the lowest observed adverse effect level (LOAEL) concentration of FCCP rela PMID:32670247
- ANP1: null, systematic mutation set, increased sensitivity to the lowest observed adverse effect level (LOAEL) concentration of FCCP rela PMID:32670247
- APE2: null, systematic mutation set, increased sensitivity to the lowest observed adverse effect level (LOAEL) concentration of FCCP rela PMID:32670247
- AQR1 (Aqr1p): null, systematic mutation set, increased sensitivity to the lowest observed adverse effect level (LOAEL) concentration of FCCP rela PMID:32670247
- ARE2: null, systematic mutation set, increased sensitivity to the lowest observed adverse effect level (LOAEL) concentration of FCCP rela PMID:32670247
- ARN1: null, systematic mutation set, increased sensitivity to the lowest observed adverse effect level (LOAEL) concentration of FCCP rela PMID:32670247
- ATP17: null, systematic mutation set, increased sensitivity to the IC25 concentration of FCCP relative to wt PMID:32670247
- ATP22: null, systematic mutation set, increased sensitivity to the lowest observed adverse effect level (LOAEL) concentration of FCCP rela PMID:32670247
- ATP7: null, systematic mutation set, increased sensitivity to the lowest observed adverse effect level (LOAEL) concentration of FCCP rela PMID:32670247
- BEM1: null, systematic mutation set, increased sensitivity to the lowest observed adverse effect level (LOAEL) concentration of FCCP rela PMID:32670247
- BOL2: null, systematic mutation set, increased sensitivity to the lowest observed adverse effect level (LOAEL) concentration of FCCP rela PMID:32670247
- BRO1: null, systematic mutation set, increased sensitivity to the lowest observed adverse effect level (LOAEL) concentration of FCCP rela PMID:32670247
- BUD25: null, systematic mutation set, increased sensitivity to the IC25 concentration of FCCP relative to wt PMID:32670247
- CAX4: null, systematic mutation set, increased sensitivity to the IC25 concentration of FCCP relative to wt PMID:32670247
- CBP2 (Cbp2p): null, systematic mutation set, increased sensitivity to the lowest observed adverse effect level (LOAEL) concentration of FCCP rela PMID:32670247
- CCH1: null, systematic mutation set, increased sensitivity to the IC25 concentration of FCCP relative to wt PMID:32670247
- CCM1: null, systematic mutation set, increased sensitivity to the lowest observed adverse effect level (LOAEL) concentration of FCCP rela PMID:32670247
- CDC40: null, systematic mutation set, increased sensitivity to the IC25 concentration of FCCP relative to wt PMID:32670247
- CDC50: null, systematic mutation set, increased sensitivity to the IC25 concentration of FCCP relative to wt PMID:32670247
- CEM1: null, systematic mutation set, increased sensitivity to the lowest observed adverse effect level (LOAEL) concentration of FCCP rela PMID:32670247
- CHC1: null, systematic mutation set, increased sensitivity to the lowest observed adverse effect level (LOAEL) concentration of FCCP rela PMID:32670247
- CHO1: null, systematic mutation set, increased sensitivity to the lowest observed adverse effect level (LOAEL) concentration of FCCP rela PMID:32670247
- CLC1: null, systematic mutation set, increased sensitivity to the lowest observed adverse effect level (LOAEL) concentration of FCCP rela PMID:32670247
- COG1: null, systematic mutation set, increased sensitivity to the lowest observed adverse effect level (LOAEL) concentration of FCCP rela PMID:32670247
- COQ10: null, systematic mutation set, increased sensitivity to the lowest observed adverse effect level (LOAEL) concentration of FCCP rela PMID:32670247
- COQ6: null, systematic mutation set, increased sensitivity to the lowest observed adverse effect level (LOAEL) concentration of FCCP rela PMID:32670247
- COQ8: null, systematic mutation set, increased sensitivity to the lowest observed adverse effect level (LOAEL) concentration of FCCP rela PMID:32670247
- COX10: null, systematic mutation set, increased sensitivity to the lowest observed adverse effect level (LOAEL) concentration of FCCP rela PMID:32670247
- COX11 (Cox11p): null, systematic mutation set, increased sensitivity to the lowest observed adverse effect level (LOAEL) concentration of FCCP rela PMID:32670247
- COX18: null, systematic mutation set, increased sensitivity to the lowest observed adverse effect level (LOAEL) concentration of FCCP rela PMID:32670247
- COX23: null, systematic mutation set, increased sensitivity to the lowest observed adverse effect level (LOAEL) concentration of FCCP rela PMID:32670247
- CSF1: null, systematic mutation set, increased sensitivity to the IC25 concentration of FCCP relative to wt PMID:32670247
- CYC3: null, systematic mutation set, increased sensitivity to the lowest observed adverse effect level (LOAEL) concentration of FCCP rela PMID:32670247
- CYC8: null, systematic mutation set, increased sensitivity to the IC25 concentration of FCCP relative to wt PMID:32670247
- CYT2: null, systematic mutation set, increased sensitivity to the IC25 concentration of FCCP relative to wt PMID:32670247
- DAL5: null, systematic mutation set, increased sensitivity to the IC25 concentration of FCCP relative to wt PMID:32670247
- DCS1: null, systematic mutation set, increased sensitivity to the lowest observed adverse effect level (LOAEL) concentration of FCCP rela PMID:32670247
- DID4: null, systematic mutation set, increased sensitivity to the lowest observed adverse effect level (LOAEL) concentration of FCCP rela PMID:32670247
- DOA4: null, systematic mutation set, increased sensitivity to the lowest observed adverse effect level (LOAEL) concentration of FCCP rela PMID:32670247
- ELO2: null, systematic mutation set, increased sensitivity to the IC25 concentration of FCCP relative to wt PMID:32670247
- ERG2: null, systematic mutation set, increased sensitivity to the IC25 concentration of FCCP relative to wt PMID:32670247
- EUG1: null, systematic mutation set, increased sensitivity to the lowest observed adverse effect level (LOAEL) concentration of FCCP rela PMID:32670247
- FAP1: null, systematic mutation set, increased sensitivity to the IC25 concentration of FCCP relative to wt PMID:32670247
- FYV6: null, systematic mutation set, increased sensitivity to the IC25 concentration of FCCP relative to wt PMID:32670247
- FZO1: null, systematic mutation set, increased sensitivity to the lowest observed adverse effect level (LOAEL) concentration of FCCP rela PMID:32670247
- GAS1: null, systematic mutation set, increased sensitivity to the lowest observed adverse effect level (LOAEL) concentration of FCCP rela PMID:32670247
- GEM1: null, systematic mutation set, increased sensitivity to the lowest observed adverse effect level (LOAEL) concentration of FCCP rela PMID:32670247
- GEP4: null, systematic mutation set, increased sensitivity to the lowest observed adverse effect level (LOAEL) concentration of FCCP rela PMID:32670247
- GEP5: null, systematic mutation set, increased sensitivity to the lowest observed adverse effect level (LOAEL) concentration of FCCP rela PMID:32670247
- GET1: null, systematic mutation set, increased sensitivity to the lowest observed adverse effect level (LOAEL) concentration of FCCP rela PMID:32670247
- GET2: null, systematic mutation set, increased sensitivity to the IC25 concentration of FCCP relative to wt PMID:32670247
- GGC1 (Ggc1p): null, systematic mutation set, increased sensitivity to the lowest observed adverse effect level (LOAEL) concentration of FCCP rela PMID:32670247
- GLO3: null, systematic mutation set, increased sensitivity to the IC25 concentration of FCCP relative to wt PMID:32670247
- GON7: null, systematic mutation set, increased sensitivity to the lowest observed adverse effect level (LOAEL) concentration of FCCP rela PMID:32670247
- GPH1: null, systematic mutation set, increased sensitivity to the lowest observed adverse effect level (LOAEL) concentration of FCCP rela PMID:32670247
- GUP1 (O-acyltransferase): null, systematic mutation set, increased sensitivity to the IC25 concentration of FCCP relative to wt PMID:32670247
- HAP2: null, systematic mutation set, increased sensitivity to the IC25 concentration of FCCP relative to wt PMID:32670247
- HAP5: null, systematic mutation set, increased sensitivity to the lowest observed adverse effect level (LOAEL) concentration of FCCP rela PMID:32670247
- HFI1: null, systematic mutation set, increased sensitivity to the lowest observed adverse effect level (LOAEL) concentration of FCCP rela PMID:32670247
- HOG1: null, systematic mutation set, increased sensitivity to the IC25 concentration of FCCP relative to wt PMID:32670247
- HRK1: null, systematic mutation set, increased sensitivity to the IC25 concentration of FCCP relative to wt PMID:32670247
- HTA1: null, systematic mutation set, increased sensitivity to the IC25 concentration of FCCP relative to wt PMID:32670247
- HTL1: null, systematic mutation set, increased sensitivity to the lowest observed adverse effect level (LOAEL) concentration of FCCP rela PMID:32670247
- HUR1: null, systematic mutation set, increased sensitivity to the lowest observed adverse effect level (LOAEL) concentration of FCCP rela PMID:32670247
- IBA57: null, systematic mutation set, increased sensitivity to the lowest observed adverse effect level (LOAEL) concentration of FCCP rela PMID:32670247
- IES2 (Ies2p): null, systematic mutation set, increased sensitivity to the lowest observed adverse effect level (LOAEL) concentration of FCCP rela PMID:32670247
- IMG1: null, systematic mutation set, increased sensitivity to the lowest observed adverse effect level (LOAEL) concentration of FCCP rela PMID:32670247
- IMG2: null, systematic mutation set, increased sensitivity to the IC25 concentration of FCCP relative to wt PMID:32670247
- IMP2: null, systematic mutation set, increased sensitivity to the lowest observed adverse effect level (LOAEL) concentration of FCCP rela PMID:32670247
- ISA2: null, systematic mutation set, increased sensitivity to the IC25 concentration of FCCP relative to wt PMID:32670247
- JEN1: null, systematic mutation set, increased sensitivity to the IC25 concentration of FCCP relative to wt PMID:32670247
- KCS1: null, systematic mutation set, increased sensitivity to the IC25 concentration of FCCP relative to wt PMID:32670247
- KEX2: null, systematic mutation set, increased sensitivity to the lowest observed adverse effect level (LOAEL) concentration of FCCP rela PMID:32670247
- KSS1: null, systematic mutation set, increased sensitivity to the lowest observed adverse effect level (LOAEL) concentration of FCCP rela PMID:32670247
- LCB5: null, systematic mutation set, increased sensitivity to the lowest observed adverse effect level (LOAEL) concentration of FCCP rela PMID:32670247
- LCL3: null, systematic mutation set, increased sensitivity to the lowest observed adverse effect level (LOAEL) concentration of FCCP rela PMID:32670247
- LIP2 (lipoyl(octanoyl) transferase LIP2): null, systematic mutation set, increased sensitivity to the IC25 concentration of FCCP relative to wt PMID:32670247
- MAC1: null, systematic mutation set, increased sensitivity to the lowest observed adverse effect level (LOAEL) concentration of FCCP rela PMID:32670247
- MCH5: null, systematic mutation set, increased sensitivity to the IC25 concentration of FCCP relative to wt PMID:32670247
- MCT1: null, systematic mutation set, increased sensitivity to the IC25 concentration of FCCP relative to wt PMID:32670247
- MEC3: null, systematic mutation set, increased sensitivity to the lowest observed adverse effect level (LOAEL) concentration of FCCP rela PMID:32670247
- MEF1: null, systematic mutation set, increased sensitivity to the lowest observed adverse effect level (LOAEL) concentration of FCCP rela PMID:32670247
- MEF2: null, systematic mutation set, increased sensitivity to the lowest observed adverse effect level (LOAEL) concentration of FCCP rela PMID:32670247
- MGM101: null, systematic mutation set, increased sensitivity to the IC25 concentration of FCCP relative to wt PMID:32670247
- MIP1: null, systematic mutation set, increased sensitivity to the lowest observed adverse effect level (LOAEL) concentration of FCCP rela PMID:32670247
- MOT2: null, systematic mutation set, increased sensitivity to the IC25 concentration of FCCP relative to wt PMID:32670247
- MRP1: null, systematic mutation set, increased sensitivity to the lowest observed adverse effect level (LOAEL) concentration of FCCP rela PMID:32670247
- MRP17: null, systematic mutation set, increased sensitivity to the lowest observed adverse effect level (LOAEL) concentration of FCCP rela PMID:32670247
- MRP20: null, systematic mutation set, increased sensitivity to the lowest observed adverse effect level (LOAEL) concentration of FCCP rela PMID:32670247
- MRP21: null, systematic mutation set, increased sensitivity to the lowest observed adverse effect level (LOAEL) concentration of FCCP rela PMID:32670247
- MRP51: null, systematic mutation set, increased sensitivity to the lowest observed adverse effect level (LOAEL) concentration of FCCP rela PMID:32670247
- MRP7: null, systematic mutation set, increased sensitivity to the lowest observed adverse effect level (LOAEL) concentration of FCCP rela PMID:32670247
- MRPL15: null, systematic mutation set, increased sensitivity to the IC25 concentration of FCCP relative to wt PMID:32670247
- MRPL16: null, systematic mutation set, increased sensitivity to the lowest observed adverse effect level (LOAEL) concentration of FCCP rela PMID:32670247
- MRPL17: null, systematic mutation set, increased sensitivity to the lowest observed adverse effect level (LOAEL) concentration of FCCP rela PMID:32670247
- MRPL27: null, systematic mutation set, increased sensitivity to the IC25 concentration of FCCP relative to wt PMID:32670247
- MRPL32: null, systematic mutation set, increased sensitivity to the lowest observed adverse effect level (LOAEL) concentration of FCCP rela PMID:32670247
- MRPL4: null, systematic mutation set, increased sensitivity to the IC25 concentration of FCCP relative to wt PMID:32670247
- MRPL40: null, systematic mutation set, increased sensitivity to the lowest observed adverse effect level (LOAEL) concentration of FCCP rela PMID:32670247
- MRPL6: null, systematic mutation set, increased sensitivity to the IC25 concentration of FCCP relative to wt PMID:32670247
- MRPL7: null, systematic mutation set, increased sensitivity to the lowest observed adverse effect level (LOAEL) concentration of FCCP rela PMID:32670247
- MRPL8: null, systematic mutation set, increased sensitivity to the lowest observed adverse effect level (LOAEL) concentration of FCCP rela PMID:32670247
- MRPL9: null, systematic mutation set, increased sensitivity to the lowest observed adverse effect level (LOAEL) concentration of FCCP rela PMID:32670247
- MRPS35: null, systematic mutation set, increased sensitivity to the IC25 concentration of FCCP relative to wt PMID:32670247
- MRPS5: null, systematic mutation set, increased sensitivity to the lowest observed adverse effect level (LOAEL) concentration of FCCP rela PMID:32670247
- MRX14: null, systematic mutation set, increased sensitivity to the lowest observed adverse effect level (LOAEL) concentration of FCCP rela PMID:32670247
- MSD1: null, systematic mutation set, increased sensitivity to the lowest observed adverse effect level (LOAEL) concentration of FCCP rela PMID:32670247
- MSF1: null, systematic mutation set, increased sensitivity to the lowest observed adverse effect level (LOAEL) concentration of FCCP rela PMID:32670247
- MSH1: null, systematic mutation set, increased sensitivity to the lowest observed adverse effect level (LOAEL) concentration of FCCP rela PMID:32670247
- MSM1: null, systematic mutation set, increased sensitivity to the lowest observed adverse effect level (LOAEL) concentration of FCCP rela PMID:32670247
- MSR1: null, systematic mutation set, increased sensitivity to the lowest observed adverse effect level (LOAEL) concentration of FCCP rela PMID:32670247
- MSS116: null, systematic mutation set, increased sensitivity to the IC25 concentration of FCCP relative to wt PMID:32670247
- MSY1: null, systematic mutation set, increased sensitivity to the lowest observed adverse effect level (LOAEL) concentration of FCCP rela PMID:32670247
- MTF1: null, systematic mutation set, increased sensitivity to the lowest observed adverse effect level (LOAEL) concentration of FCCP rela PMID:32670247
- NAM2: null, systematic mutation set, increased sensitivity to the lowest observed adverse effect level (LOAEL) concentration of FCCP rela PMID:32670247
- NCL1: null, systematic mutation set, increased sensitivity to the lowest observed adverse effect level (LOAEL) concentration of FCCP rela PMID:32670247
- NIP100: null, systematic mutation set, increased sensitivity to the lowest observed adverse effect level (LOAEL) concentration of FCCP rela PMID:32670247
- OCH1: null, systematic mutation set, increased sensitivity to the IC25 concentration of FCCP relative to wt PMID:32670247
- OXA1: null, systematic mutation set, increased sensitivity to the lowest observed adverse effect level (LOAEL) concentration of FCCP rela PMID:32670247
- PCP1 (rhomboid protease PCP1): null, systematic mutation set, increased sensitivity to the lowest observed adverse effect level (LOAEL) concentration of FCCP rela PMID:32670247
- PDE2: null, systematic mutation set, increased sensitivity to the lowest observed adverse effect level (LOAEL) concentration of FCCP rela PMID:32670247
- PDR12 (ATP-binding cassette multidrug transporter PDR12): null, systematic mutation set, increased sensitivity to the lowest observed adverse effect level (LOAEL) concentration of FCCP rela PMID:32670247
- PEP12: null, systematic mutation set, increased sensitivity to the lowest observed adverse effect level (LOAEL) concentration of FCCP rela PMID:32670247
- PET100: null, systematic mutation set, increased sensitivity to the lowest observed adverse effect level (LOAEL) concentration of FCCP rela PMID:32670247
- PET117: null, systematic mutation set, increased sensitivity to the lowest observed adverse effect level (LOAEL) concentration of FCCP rela PMID:32670247
- PET130: null, systematic mutation set, increased sensitivity to the IC25 concentration of FCCP relative to wt PMID:32670247
- PET54: null, systematic mutation set, increased sensitivity to the lowest observed adverse effect level (LOAEL) concentration of FCCP rela PMID:32670247
- PFK1: null, systematic mutation set, increased sensitivity to the lowest observed adverse effect level (LOAEL) concentration of FCCP rela PMID:32670247
- PKR1: null, systematic mutation set, increased sensitivity to the lowest observed adverse effect level (LOAEL) concentration of FCCP rela PMID:32670247
- PMP3: null, systematic mutation set, increased sensitivity to the IC25 concentration of FCCP relative to wt PMID:32670247
- PMR1: null, systematic mutation set, increased sensitivity to the lowest observed adverse effect level (LOAEL) concentration of FCCP rela PMID:32670247
- POP2: null, systematic mutation set, increased sensitivity to the lowest observed adverse effect level (LOAEL) concentration of FCCP rela PMID:32670247
- PRS3: null, systematic mutation set, increased sensitivity to the lowest observed adverse effect level (LOAEL) concentration of FCCP rela PMID:32670247
- QRI5: null, systematic mutation set, increased sensitivity to the lowest observed adverse effect level (LOAEL) concentration of FCCP rela PMID:32670247
- QRI7: null, systematic mutation set, increased sensitivity to the lowest observed adverse effect level (LOAEL) concentration of FCCP rela PMID:32670247
- RAD6: null, systematic mutation set, increased sensitivity to the lowest observed adverse effect level (LOAEL) concentration of FCCP rela PMID:32670247
- REF2: null, systematic mutation set, increased sensitivity to the IC25 concentration of FCCP relative to wt PMID:32670247
- RHO4: null, systematic mutation set, increased sensitivity to the lowest observed adverse effect level (LOAEL) concentration of FCCP rela PMID:32670247
- RML2: null, systematic mutation set, increased sensitivity to the lowest observed adverse effect level (LOAEL) concentration of FCCP rela PMID:32670247
- RPB4: null, systematic mutation set, increased sensitivity to the IC25 concentration of FCCP relative to wt PMID:32670247
- RPO41: null, systematic mutation set, increased sensitivity to the lowest observed adverse effect level (LOAEL) concentration of FCCP rela PMID:32670247
- RRG9: null, systematic mutation set, increased sensitivity to the lowest observed adverse effect level (LOAEL) concentration of FCCP rela PMID:32670247
- RSM18: null, systematic mutation set, increased sensitivity to the lowest observed adverse effect level (LOAEL) concentration of FCCP rela PMID:32670247
- RSM19: null, systematic mutation set, increased sensitivity to the IC25 concentration of FCCP relative to wt PMID:32670247
- RSM24 (mitochondrial 37S ribosomal protein mS35 RSM24): null, systematic mutation set, increased sensitivity to the IC25 concentration of FCCP relative to wt PMID:32670247
- RSM27: null, systematic mutation set, increased sensitivity to the lowest observed adverse effect level (LOAEL) concentration of FCCP rela PMID:32670247
- RSM7: null, systematic mutation set, increased sensitivity to the lowest observed adverse effect level (LOAEL) concentration of FCCP rela PMID:32670247
- RSR1: null, systematic mutation set, increased sensitivity to the IC25 concentration of FCCP relative to wt PMID:32670247
- SAC3: null, systematic mutation set, increased sensitivity to the IC25 concentration of FCCP relative to wt PMID:32670247
- SHE4: null, systematic mutation set, increased sensitivity to the IC25 concentration of FCCP relative to wt PMID:32670247
- SHU2: null, systematic mutation set, increased sensitivity to the lowest observed adverse effect level (LOAEL) concentration of FCCP rela PMID:32670247
- SIN3: null, systematic mutation set, increased sensitivity to the IC25 concentration of FCCP relative to wt PMID:32670247
- SKY1: null, systematic mutation set, increased sensitivity to the IC25 concentration of FCCP relative to wt PMID:32670247
- SLA1: null, systematic mutation set, increased sensitivity to the lowest observed adverse effect level (LOAEL) concentration of FCCP rela PMID:32670247
- SLM3: null, systematic mutation set, increased sensitivity to the lowest observed adverse effect level (LOAEL) concentration of FCCP rela PMID:32670247
- SLS1 (Sls1p): null, systematic mutation set, increased sensitivity to the lowest observed adverse effect level (LOAEL) concentration of FCCP rela PMID:32670247
- SNF7: null, systematic mutation set, increased sensitivity to the lowest observed adverse effect level (LOAEL) concentration of FCCP rela PMID:32670247
- SNF8: null, systematic mutation set, increased sensitivity to the lowest observed adverse effect level (LOAEL) concentration of FCCP rela PMID:32670247
- TAF14: null, systematic mutation set, increased sensitivity to the lowest observed adverse effect level (LOAEL) concentration of FCCP rela PMID:32670247
- TFB5: null, systematic mutation set, increased sensitivity to the IC25 concentration of FCCP relative to wt PMID:32670247
- TPD3: null, systematic mutation set, increased sensitivity to the IC25 concentration of FCCP relative to wt PMID:32670247
- TPO2: null, systematic mutation set, increased sensitivity to the lowest observed adverse effect level (LOAEL) concentration of FCCP rela PMID:32670247
- TPO3 (spermine transporter): null, systematic mutation set, increased sensitivity to the lowest observed adverse effect level (LOAEL) concentration of FCCP rela PMID:32670247
- TSC3: null, systematic mutation set, increased sensitivity to the lowest observed adverse effect level (LOAEL) concentration of FCCP rela PMID:32670247
- URE2: null, systematic mutation set, increased sensitivity to the lowest observed adverse effect level (LOAEL) concentration of FCCP rela PMID:32670247
- VMA10: null, systematic mutation set, increased sensitivity to the lowest observed adverse effect level (LOAEL) concentration of FCCP rela PMID:32670247
- VMA11: null, classical genetics, 2-fold lower IC50 to FCCP than wt PMID:32670247; null, systematic mutation set, increased sensitivity to the lowest observed adverse effect level (LOAEL) concentration of FCCP rela PMID:32670247
- VMA13: null, systematic mutation set, increased sensitivity to the IC25 concentration of FCCP relative to wt PMID:32670247
- VMA16: null, systematic mutation set, increased sensitivity to the IC25 concentration of FCCP relative to wt PMID:32670247
- VMA2 (H(+)-transporting V1 sector ATPase subunit B): null, systematic mutation set, increased sensitivity to the IC25 concentration of FCCP relative to wt PMID:32670247
- VMA21: null, systematic mutation set, increased sensitivity to the IC25 concentration of FCCP relative to wt PMID:32670247
- VMA22: null, systematic mutation set, increased sensitivity to the lowest observed adverse effect level (LOAEL) concentration of FCCP rela PMID:32670247
- VMA3: null, systematic mutation set, increased sensitivity to the lowest observed adverse effect level (LOAEL) concentration of FCCP rela PMID:32670247
- VMA5: null, systematic mutation set, increased sensitivity to the IC25 concentration of FCCP relative to wt PMID:32670247
- VMA6: null, systematic mutation set, increased sensitivity to the lowest observed adverse effect level (LOAEL) concentration of FCCP rela PMID:32670247
- VMA7: null, systematic mutation set, increased sensitivity to the IC25 concentration of FCCP relative to wt PMID:32670247
- VMA9: null, systematic mutation set, increased sensitivity to the IC25 concentration of FCCP relative to wt PMID:32670247
- VPH2: null, systematic mutation set, increased sensitivity to the lowest observed adverse effect level (LOAEL) concentration of FCCP rela PMID:32670247
- VPS1: null, systematic mutation set, increased sensitivity to the lowest observed adverse effect level (LOAEL) concentration of FCCP rela PMID:32670247
- VPS16: null, systematic mutation set, increased sensitivity to the IC25 concentration of FCCP relative to wt PMID:32670247
- VPS20: null, systematic mutation set, increased sensitivity to the IC25 concentration of FCCP relative to wt PMID:32670247
- VPS21: null, systematic mutation set, increased sensitivity to the lowest observed adverse effect level (LOAEL) concentration of FCCP rela PMID:32670247
- VPS25: null, systematic mutation set, increased sensitivity to the lowest observed adverse effect level (LOAEL) concentration of FCCP rela PMID:32670247
- VPS27: null, systematic mutation set, increased sensitivity to the lowest observed adverse effect level (LOAEL) concentration of FCCP rela PMID:32670247
- VPS4: null, systematic mutation set, increased sensitivity to the lowest observed adverse effect level (LOAEL) concentration of FCCP rela PMID:32670247
- VPS52: null, systematic mutation set, increased sensitivity to the IC25 concentration of FCCP relative to wt PMID:32670247
- VPS53: null, systematic mutation set, increased sensitivity to the lowest observed adverse effect level (LOAEL) concentration of FCCP rela PMID:32670247
- VPS54: null, systematic mutation set, increased sensitivity to the lowest observed adverse effect level (LOAEL) concentration of FCCP rela PMID:32670247
- VPS63: null, systematic mutation set, increased sensitivity to the IC25 concentration of FCCP relative to wt PMID:32670247
- VPS69: null, systematic mutation set, increased sensitivity to the lowest observed adverse effect level (LOAEL) concentration of FCCP rela PMID:32670247
- WAR1 (War1p): null, systematic mutation set, increased sensitivity to the lowest observed adverse effect level (LOAEL) concentration of FCCP rela PMID:32670247
- YBL044W: null, systematic mutation set, increased sensitivity to the lowest observed adverse effect level (LOAEL) concentration of FCCP rela PMID:32670247
- YDR114C: null, systematic mutation set, increased sensitivity to the lowest observed adverse effect level (LOAEL) concentration of FCCP rela PMID:32670247
- YGP1: null, systematic mutation set, increased sensitivity to the IC25 concentration of FCCP relative to wt PMID:32670247
- YGR035W-A: null, systematic mutation set, increased sensitivity to the IC25 concentration of FCCP relative to wt PMID:32670247
- YKL096C-B: null, systematic mutation set, increased sensitivity to the IC25 concentration of FCCP relative to wt PMID:32670247
- YKL118W: null, systematic mutation set, increased sensitivity to the IC25 concentration of FCCP relative to wt PMID:32670247
- YPL119C-A: null, systematic mutation set, increased sensitivity to the lowest observed adverse effect level (LOAEL) concentration of FCCP rela PMID:32670247
- YPR099C: null, systematic mutation set, increased sensitivity to the IC25 concentration of FCCP relative to wt PMID:32670247
- YTA12: null, systematic mutation set, increased sensitivity to the lowest observed adverse effect level (LOAEL) concentration of FCCP rela PMID:32670247

Phenotype: resistance to chemicals: decreased (carbonyl cyanide p-trifluoromethoxyphenylhydrazone)
Parent terms: is a resistance to chemicals: decreased
